spindle pole (GO:0000922)
Saccharomyces cerevisiae, YeastEnrichr library GO Cellular Component 2018

Set type: genes annotated to a Gene Ontology cellular component

Genes (11):
- DSN1 (MIND complex subunit DSN1)
- STU2 (Stu2p)
- CDC14 (phosphoprotein phosphatase CDC14)
- MTW1 (MIND complex subunit MTW1)
- KAR3 (Kar3p)
- BIM1 (microtubule-binding protein BIM1)
- TUB1 (alpha-tubulin TUB1)
- NSL1 (MIND complex subunit NSL1)
- CDC5 (polo kinase CDC5)
- BCP1 (protein-transporting protein BCP1)
- IPL1 (aurora kinase)
